GO term: mRNA transcription by RNA polymerase II
Species: Danio rerio
Database: Gene Ontology annotations
Description: The cellular synthesis of messenger RNA (mRNA) from a DNA template by RNA polymerase II, originating at an RNA polymerase II promoter.
Identifier: GO:0042789
Synonyms: mRNA transcription from Pol II promoter; mRNA transcription from RNA polymerase II promoter
Parent terms: is a transcription by RNA polymerase II; is a mRNA transcription
Aspect: biological process
Evidence codes: IBA biological aspect of ancestor; ISS sequence or structural similarity

Genes annotated directly (2):
- polr2a (RNA polymerase II subunit A): involved in, IBA
- c5ar1 (complement C5a receptor 1): involved in, ISS
